glycosaminoglycan catabolic process
Sus scrofa, Gene Ontology annotations

The chemical reactions and pathways resulting in the breakdown of glycosaminoglycans, any one of a group of linear polysaccharides composed of repeating disaccharide units.

Identifier: GO:0006027
Synonyms: glycosaminoglycan breakdown; glycosaminoglycan catabolism; glycosaminoglycan degradation
Parent terms: is a aminoglycan catabolic process; is a glycosaminoglycan metabolic process
Child terms with annotated genes: peptidoglycan catabolic process (5); hyaluronan catabolic process (13)
Aspect: biological process
Evidence codes: IBA biological aspect of ancestor; IEA electronic annotation

Genes annotated directly (3):
- HYAL2 (hyaluronidase 2): involved in, IEA
- IDS (iduronate 2-sulfatase): involved in, IEA
- SGSH (N-sulfoglucosamine sulfohydrolase): involved in, IBA; IEA

Further genes annotated to more specific terms (17):
- GUSB (glucuronidase beta)
- HEXA (hexosaminidase subunit alpha)
- HYAL4 (hyaluronidase 4)
- PGLYRP1 (peptidoglycan recognition protein 1)
- LOC100523177 (lysozyme g-like protein 2)
- HMMR (hyaluronan mediated motility receptor)
- PGLYRP3 (peptidoglycan recognition protein 3)
- SLC9A1 (solute carrier family 9 member A1)
- CD44 (CD44 molecule)
- PGLYRP2 (peptidoglycan recognition protein 2)
- CEMIP (cell migration inducing hyaluronidase 1)
- PGLYRP4 (peptidoglycan recognition protein 4)
- HYAL3 (hyaluronidase 3)
- HYAL1 (hyaluronidase 1)
- LYVE1 (lymphatic vessel endothelial hyaluronan receptor 1)
- TGFB1 (transforming growth factor beta 1)
- CEMIP2 (cell migration inducing hyaluronidase 2)
